cyclic-nucleotide phosphodiesterase activity
Homo sapiens, Gene Ontology annotations

Catalysis of the reaction: a nucleoside cyclic phosphate + H2O = a nucleoside phosphate.

Identifier: GO:0004112
Parent terms: is a phosphoric diester hydrolase activity
Child terms with annotated genes: 2',3'-cyclic-nucleotide 3'-phosphodiesterase activity (1); 3',5'-cyclic-nucleotide phosphodiesterase activity (25); 2',3'-cyclic-nucleotide 2'-phosphodiesterase activity (1)
Aspect: molecular function
Evidence codes: IBA biological aspect of ancestor; IEA electronic annotation; NAS non-traceable author statement

Genes annotated directly (6):
- PDE7A (phosphodiesterase 7A): enables, IEA
- PDE7B (phosphodiesterase 7B): enables, IEA
- MPPED1 (metallophosphoesterase domain containing 1): enables, IBA
- PDE11A (phosphodiesterase 11A): enables, NAS PMID:10906126
- MPPED2 (metallophosphoesterase domain containing 2): enables, IBA
- PDE1B (phosphodiesterase 1B): enables, IEA

Further genes annotated to more specific terms (23):
- ADPRM (ADP-ribose/CDP-alcohol diphosphatase, manganese dependent)
- CNP (2',3'-cyclic nucleotide 3' phosphodiesterase)
- ENPP1 (ectonucleotide pyrophosphatase/phosphodiesterase 1)
- PDE10A (phosphodiesterase 10A)
- PDE1A (phosphodiesterase 1A)
- PDE1C (phosphodiesterase 1C)
- PDE2A (phosphodiesterase 2A)
- PDE3A (phosphodiesterase 3A)
- PDE3B (phosphodiesterase 3B)
- PDE4A (phosphodiesterase 4A)
- PDE4B (phosphodiesterase 4B)
- PDE4C (phosphodiesterase 4C)
- PDE4D (phosphodiesterase 4D)
- PDE5A (phosphodiesterase 5A)
- PDE6A (phosphodiesterase 6A)
- PDE6B (phosphodiesterase 6B)
- PDE6C (phosphodiesterase 6C)
- PDE6G (phosphodiesterase 6G)
- PDE6H (phosphodiesterase 6H)
- PDE8A (phosphodiesterase 8A)
- PDE8B (phosphodiesterase 8B)
- PDE9A (phosphodiesterase 9A)
- PRUNE1 (prune exopolyphosphatase 1)
